GO term: UTP-C complex
Species: Dictyostelium discoideum
Database: Gene Ontology annotations
Description: A protein complex that forms a subcomplex of the 90S preribosome. In S. cerevisiae, it is composed of Rrp7p, Utp22p, Ckb1p, Cka1p, Ckb2p and Cka2p.
Identifier: GO:0034456
Synonyms: Rrp7p-containing subcomplex of 90S preribosome
Parent terms: is a nuclear protein-containing complex; part of nucleolus; part of 90S preribosome
Aspect: cellular component
Evidence codes: IBA biological aspect of ancestor

Genes annotated directly (2):
- nol6 (Nrap family protein): part of, IBA
- DDB_G0269830 (hypothetical protein): part of, IBA
